Relations of Homo sapiens TSSK2 in MSigDB transcription factor motif sets, through Pathway Commons

TSSK2 has its expression controlled by CBFA2T2; CBFA2T3; FOXJ1; FOXO1; FOXO4; MEF2A; RUNX1; SOX9; TCF3; ZEB1; ZIC2.